# Myofibroblast, Intestine

Organism: Homo sapiens
Source: CellMarker 2.0
Tissue: Intestine
Condition: normal

Marker genes (3):
- THY1 (Thy-1 cell surface antigen): reported as CD90; experiment (PMID 33993489)
- vimentin: experiment (PMID 33993489)
- α-SMA: experiment (PMID 33993489)

Cell Ontology: CL:0000186
Papers: Novel mechanisms and clinical trial endpoints in intestinal fibrosis. Immunological reviews 2021 (PMID 33993489)
